microRNA set: GCAUUGC
Species: Gallus gallus
Database: miEAA, miRBase Seed family mature

microRNAs (1):
gga-miR-1397-5p
